Relations of Homo sapiens ZC3H6 in curated interaction databases, through Pathway Commons

ZC3H6 interacts with ASB8 (BioGRID) [PMID 24337577]; GSK3A (BioGRID) [PMID 27684187]; H1-2 (IntAct/BioGRID) [PMID 30021884]; PRNP (BioGRID) [PMID 36543142]; SNX3 (BioGRID) [PMID 35831314]; UBE2L3 (BioGRID) [PMID 35831314]; VIRMA (BioGRID) [PMID 29507755]; ZNF346 (BioGRID) [PMID 33961781].